Organism: Homo sapiens
Source: miEAA, GO Annotations indirect mature

microRNAs (13):
hsa-miR-335-5p, hsa-miR-3960, hsa-miR-6499-5p, hsa-miR-6865-3p, hsa-miR-3181, hsa-miR-8072, hsa-miR-1236-3p, hsa-miR-4467, hsa-miR-3944-3p, hsa-miR-26b-5p, hsa-miR-4750-5p, hsa-miR-877-3p, hsa-miR-5581-3p

microRNA set: immunoglobulin production (GO:0002377)
